Organism: Homo sapiens
Source: miEAA, GO Annotations indirect mature

microRNAs (17):
- hsa-miR-6801-5p
- hsa-miR-877-3p
- hsa-miR-324-5p
- hsa-miR-877-5p
- hsa-miR-664a-5p
- hsa-miR-3681-3p
- hsa-miR-4786-5p
- hsa-miR-8073
- hsa-miR-4794
- hsa-miR-320a-3p
- hsa-miR-221-5p
- hsa-miR-6771-3p
- hsa-miR-216a-3p
- hsa-miR-4793-5p
- hsa-miR-26b-5p
- hsa-miR-6502-3p
- hsa-miR-128-3p

microRNA set: mannose-6-phosphate isomerase activity (GO:0004476)
